Organism: Danio rerio
Source: ZFIN single-gene phenotypes, by affected structure or process
Aspect: biological process

Genes whose perturbation gives this phenotype (2):
- ptenb (phosphatase and tensin homolog B): (increased occurrence) AB/TU + MO1-ptenb ZDB-PUB-110518-6
- actc1a (actin alpha cardiac muscle 1a): (decreased occurrence) actc1a<s434/s434> (AB) ZDB-PUB-120706-15

Phenotype: actin filament polymerization
Assembly of actin filaments by the addition of actin monomers to a filament.
Identifier: GO:0030041
Synonyms: actin polymerization
Parent terms: is a actin polymerization or depolymerization; is a protein polymerization
